# clathrin-coated vesicle

Organism: Candida dubliniensis CD36
Source: Gene Ontology annotations
Aspect: cellular component
Evidence codes: IEA electronic annotation

A vesicle with a coat formed of clathrin connected to the membrane via one of the clathrin adaptor complexes.

Genes annotated directly (1):
- CD36_40640 (uncharacterized protein): located in, IEA

Further genes annotated to more specific terms (2):
- CHC1 (clathrin heavy chain)
- CLC1 (Clc1p)

Identifier: GO:0030136
Parent terms: is a coated vesicle
Child terms with annotated genes: trans-Golgi network transport vesicle (2); clathrin-coated vesicle membrane (2)
